Transcription factor: CDK8 (cyclin dependent kinase 8) (part 3 of 4)
Species: Homo sapiens
Database: TFLink, small- and large-scale evidence

Targets, continued:
TAFA2, EIF2AK4, PRIM1, PDCL3, KRT5, FOXH1, C11orf91, PLXNA3, SLC2A13, CNOT3, DVL1, SVBP, MON1A, SYNC, SMC3, SYT8, PLSCR1, KIF22, TIPE2, HES6, OOSP4A, RPUSD3, METTL18, ELAPOR1, PSMD2,
ACTN4, ZNF699, NKX3-2, FOXA2, KCNQ3, CPED1, RAET1G, SYCP1, KLHDC1, DDX51, MAML2, HELLS, TMEM87B, GPN2, DNAJC7, NOL11, KCNK13, RNASEL, GPRIN3, MYDGF, SF3A2, PHF20, SMIM3, PPEF1, FBXO31,
IQCH, SUCLG2, ZNF524, ZNF660, COG6, NDUFB10, GRAMD2A, MBD1, SMS, NAT9, NMUR1, FRS2, RCL1, BHLHE41, ITGB1BP1, VIM, RABAC1, H3-3A, PDE12, RBM12, PRIM2, BCL10, ABL2, IGLV7-46, RUNDC1,
PCED1A, LBR, ALKBH2, MCM10, CCT2, CCL27, KREMEN1, ZC3H12C, DDAH1, TAB1, IL17RB, PIGX, FSD1, FPR2, F8, CBX4, BORCS7-ASMT, SLC46A3, DNAJA4, MTMR2, ZNF626, SREK1IP1, HLA-DMA, RHOC, FUBP3,
KCNS1, SRRM4, PPP1R1C, KPNA6, AMMECR1L, ARIH2, CCL24, TINF2, KRT10-AS1, DDX60, RPS9, SLC2A8, TMEM259, MGAT4B, SOCS4, ADD1, C14orf93, ZNF778, NAE1, DHRS7, BARX2, DLD, BMP7, LOC100505841, SWAP70,
RNPEPL1, JAML, RBCK1, SEC16A, SLC22A4, PSMF1, RACK1, ELOVL1, LRFN3, ARPC1B, STOML2, GPR65, EML6, ZNF594, TRUB2, DYNLL1, ZNF709, NKIRAS1, AKAP1, DAB1, DRD1, DRC10, GPR19, PLEKHH3, CACNG6,
RBL1, TTBK1, NVL, ECSCR, ABHD14A, ZNF69, TM9SF1, DUSP11, CDS1, C1QC, XRCC1, TRAJ20, HEATR5B, SCCPDH, KLK8, DIRAS1, UGT1A9, STXBP1, RPL17-C18orf32, PPP5D1P, PSMG4, FDXR, ING4, CMC2, GYG1,
PSMG3, NALF2, NDUFB1, PIDD1, PIK3C3, PHLPP1, EEF2K, EPHB4, DUSP1, KIF2C, PSMA6, TNPO3, BEST1, ERO1B, TULP3, DUS1L, CILK1, DKC1, FOXO6, ORMDL3, JHY, ARHGAP39, LETM2, TRMO, TNPO1,
DTYMK, TSPAN7, LTBP4, NECAB2, MAP4K2, HMGN2, DTWD2, ZBTB37, NHLRC3, PRSS35, LHPP, MTUS2, SLC9B1, HOXB5, ZNF212, CREB5, TOE1, ATP5MG, PEDS1, PLCXD1, FOXO1, FZD4, RTN4, SLC16A1, INHBA,
SDF4, P2RY6, EIF2S2, STRADA, MASP2, ANKRD36, GMFG, ECD, SLC61A1, TUBGCP3, RAB1B, ADGRA3, ELMO2, GTPBP2, TMEM71, APOBEC3C, NAT1, RYK, CDC25C, NEU3, TMEM132B, ABCC4, PCIF1, RNF128, IDUA,
FAM171A1, CLDN23, KMT2D, NFKB1, CALHM3, GIT2, C11orf65, ADIRF, FTL, SGO1, ADAR, ZNF600, CCNI, PPP4C, CARF, INO80, UBA6, STX17, LDHB, WDR24, ARCN1, DAOA, C2, OR4D10, LRRC37B,
C3orf18, BRK1, ZNF25, PKNOX1, TBC1D9B, MFAP2, RLF, ERVMER34-1, FXN, LCN2, UBE2J2, EGFR, MCTP1, PHETA1, SEC14L1, ZMAT2, SERF2, LRSAM1, UBE3B, NRAS, ZNF382, PPP1R12A, DIS3, HSPB1, TMEFF1,
EMC9, RTKN, SLC44A3, MAPKBP1, GNAT2, PLD2, UGT8, RNF146, DDX52, UBLCP1, BAIAP2L2, SYK, MAF1, HILPDA, RBMS1, DNAAF19, FOXP1, PRELID2, STX11, ZNF239, ZNF880, PPP1R26, MRM3, SUMO2, TBC1D10A,
VIRMA, PTPN23, ANKRD46, SERPIND1, KLHL5, IFT88, PTDSS1, ARPP21, OSBPL11, CLSTN2, IVNS1ABP, GPR27, TNFSF4, IFIH1, NKAP, DGKD, PPP2R1A, SNAP25, C16orf95, ARHGEF40, POLRMT, CYSRT1, COQ4, TOR1B, TEX38,
TRAV5, SPMAP2L, CRISPLD1, ZBTB7C, SCAMP5, SMIM8, TSC1, IMP3, HMCES, CYP39A1, STK4, SIX2, LLGL2, ZNF226, ZNF17, CFAP91, ECT2, CFAP97, TAS2R14, ATP5IF1, LYNX1, ZMYND19, DBNL, MAMDC4, SLC2A12,
NUDT1, CERT1, CEBPZOS, ZNF236, TMEM60, KDM1B, ZDHHC24, UBL3, CTNNBIP1, FCRL6, VAMP1, RBL2, ITGA2, OPN1SW, ADGB, KCNJ14, NAA80, SNRPD3, EED, WTIP, DMRTA2, RBAK-RBAKDN, NISCH, MED21, CTDSPL2,
HMOX1, GK, FAM86C1P, OFD1, MAK, TCN2, BTN3A1, PUDP, ZNF367, OLIG1, SKP1, MEAF6, RHOT1, AGPS, COG7, PTPRF, AKAP12, FAABTP, ZCCHC9, CEP19, OST4, CDC5L, AMIGO3, EXOSC1, ZNF623,
ACADVL, CP, TRAV6, SUSD6, HSPB9, CIMAP2, TEPSIN, RANGRF, ADA2, ACP3, BTBD9, PIP5K1B, CXorf38, TRNT1, CDC42SE2, LEKR1, BTG2, C6orf132, ZNF451, SH2D5, AFG2B, ADCY7, PRPS1, FOXN4, RARB,
MARCHF5, CDC6, TNIP2, RTN2, RPS6KA2, TEX28, AKIP1, TXLNA, CABLES1, TMEM106A, ADRA2B, LMBRD2, ENOSF1, LGALS3BP, MID1IP1, RNF220, ACSM3, ATP6V1C1, RSL24D1, H2AC12, ZNF691, SAG, N4BP2L2, SENP5, EPN1,
SANBR, FOXC1, IFT140, IFIT1, CDIN1, IGFBP3, RABL3, ZC3H18, MRPS26, LRRC15, GPR137B, NRXN1, BSDC1, ACAD10, FBXO15, MMP25, SRM, RPAP1, EPPK1, MAB21L3, MAPKAPK3, HOMER2, GPR132, PCYOX1, HMGB1,
RPL36A-HNRNPH2, SLAMF1, PLK5, CLIC2, TTLL6, GPLD1, BTG3, SSB, PRRT1B, FAM89B, TTLL12, CHD3, CYB5R5, JAKMIP2, ATP10D, AP1S1, ARFGEF3, SEMA5B, ELL, ST3GAL3, THEMIS2, LMNTD2, FERMT3, ANK1, MSANTD1,
DHDDS, TXNDC16, TTC27, H1-4, HSF4, CEP131, RNF212B, CAMK2N2, DAZAP2, NT5C2, ERAL1, MLX, VPS50, TKT, CCR8, PERP, KRTAP10-2, PRR14L, SCN9A, PXK, PXMP2, QRICH1, ZNF547, RITA1, SLC35G2,
GNA13, CAAP1, ANKRD26, CNPY3, RHOBTB1, PRR9, SLC16A10, KAT2A, XRCC6, SLC4A7, BSG, LEO1, PLA2G2F, OTOP2, RUNDC3A, NOC3L, FCER2, XKRX, CYB561D2, PGAP6, ZMIZ1, TMEM254, CENPW, WFDC10A, ABLIM1,
CLCN7, INSR, PRKCZ, ESCO1, CASP8, RNF19A, ATP5MK, CUL2, VASH2, TMEM94, SRP54, REV1, DDHD2, HENMT1, FAAP24, MYBPC1, BAZ2A, FLNC, PTPRE, SMIM13, ZFTRAF1, FANCC, SRPK1, GLIPR1, APOBEC3B,
ZFYVE1, OTUD1, SNX24, SCRT1, CBLN3, ARHGAP18, C1R, DNAJC12, NAA20, FBXL6, MTMR3, FAM174C, ANKRD36B, CTSD, HAP1, EP400, F3, POLI, ZSCAN18, CPEB4, KRT19, TOP1MT, CXCL2, NTRK2, ARID1A,
RPL37, TMEM116, ARSB, SMUG1, RANBP10, ZNF592, NR2C2, ZNRD2, DNAH7, FASTKD2, FKBP14, ZKSCAN5, ANO7, PEX11B, COG2, FHDC1, ILF2, KIF26A, GCAT, ETV2, RPL23, SMG5, ZFP14, SLC35D4, ZNF366,
ECM1, PMFBP1, SORL1, ASB5, ARTN, ZBTB12, PPP4R4, KLHL17, C1GALT1C1, TESMIN, ASGR2, ANKRD23, FAM222B, TLR7, BCL7A, RNF227, PHACTR2, FOXF1, TSPAN17, DNLZ, IL23A, ACTR1B, ZNF704, CRBN, LRP5L,
ADAM17, SLC2A9, CHRAC1, DNAJC17, MIPEP, WNK2, ACAD9, SEC22A, RAP1GAP, AGAP4, KIF3C, GUCY1B1, MTX1, KLHDC2, ZNF266, SCIMP, HADH, BRF1, TRDV3, SIRT2, DLG4, SHOC2, CPNE1, CCDC3, THNSL2,
KCNK5, UBXN1, GCH1, EXOC1, PPP1R16A, ADPRM, ZNF391, CDKL2, ACAT2, PARP14, OR10H1, SLC8A1, MED29, RPL6, FAM204A, CCDC169, ZNF784, NFS1, ETV1, OPHN1, B3GNT6, PCYT2, RGS18, RGS2, SNX15,
TRIM34, KATNB1, IL10, C22orf39, NKRF, PTPA, TIGIT, HARBI1, PLGRKT, USP53, TMEM237, EGR4, AHSA1, C1orf52, NOP10, ARRDC4, APOBEC3H, RAF1, CASP3, PDZD8, ZNF280C, CCNH, TELO2, CCNB1IP1, CHRD,
SFSWAP, GPC1, ZNF106, EMC7, ODR4, CCNY, SEC11C, TMEM216, DYNC2H1, MS4A3, MT1H, PRNT, CLASRP, C3orf38, AKAP11, MAX, IFT54, KLHL30, AKR1B1, DPEP1, SKAP1, KANK4, ZSCAN30, SMARCA2, LUZP1,
NINJ1, MMP8, PDS5A, CEACAM19, CASR, MCOLN2, TFAP2A, USB1, PKP3, GTF2H1, MEIOSIN, ACOT8, MEX3A, DAPP1, CCDC28A, ESRP2, TRPM4, INTS15, ANLN, PTRH2, MFSD2B, MEF2D, CNTN4, POLG, ZNF497,
CEMP1, GRHL2, DDX10, RNASEH1, MAP2K5, ZNF441, NAPG, TCF19, NOAZFP, BMERB1, POLR2J2, RBMX2, ACAP2, RAB5B, LEMD2, XPC, BTBD8, TIMP1, EIF1, N4BP2L1, AQP2, THSD4, ATP8A1, SH2D4B, CTCFL,
GATA2, FAM193A, HOXC5, XIAP, ZNF576, NBEAL1, PDP2, METAP2, RECQL5, SP4, KRTCAP3, CD300A, CNOT1, RHCE, SGSM2, AGBL2, FBN3, DENND2D, GSTA4, STK39, TOP3B, WDR91, CHAC1, TSNAX-DISC1, TBX1,
B4GALT5, FEM1B, CSNK1G3, GPR82, STK40, GTSE1, TNFSF13, OR2AG2, MDH1, CD93, STX3, TSPO2, MBTD1, EGF, DTX3L, VPS8, MRPL35, MIA2, FOXRED2, EMD, ACOT2, IGLV3-27, TMEM45A, MIOX, ANKRD50,
SLC4A4, TRDMT1, RPP40, NPEPL1, SRD5A1, CHST2, H3C15, GMCL1, USP5, AP2A2, PLAG1, ABCA9, TST, SEC13, YWHAB, ATG9A, CHRM3, ZYG11B, SPATA4, ARHGEF15, YIPF5, BCL2L12, C1GALT1, DPYS, ANAPC7,
SDC2, RPUSD1, CATIP, NR4A1, SLC35C1, OAT, PDLIM3, P2RY8, EDEM3, GREB1L, PHLDA1, CFAP299, PTDSS2, DHX8, KLHDC8B, SSPN, TUBA8, PAQR5, METTL16, STEEP1, DNAJC24, CD6, NUP160, XTBD1, SEMA4C,
ALKBH7, NLRP11, TMEM126B, NT5E, RBPMS, RAP2B, PANX1, SLC25A37, LDHD, PTGR1, RBMXL1, CLEC2D, NLRC3, ZNF85, ATAD1, KLRK1, KCNQ4, CCDC91, RAD18, ACSL1, HCFC2, PHF24, UBE2E3, AP3M1, ABI1,
MTUS1, FAM149A, ZNF79, TSPAN1, FCGR1BP, PRIMPOL, CDK17, MTRR, SDE2, UBE2V2, MYOZ1, GPC3, KDM2B, PRKAR2B, TERF2IP, AUP1, KRTAP12-3, KLHL6, ADPRHL1, TGFBRAP1, PLOD2, RUFY4, PPAT, PLA2G6, ATP5F1C,
MOCOS, WNT11, C19orf47, FBXL4, LRP5, PHF14, BCKDK, AIM2, TRAJ33, TRAPPC13, HAUS8, FIG4, UCHL5, TCOF1, SASH1, ZNF580, PLEKHG5, MYO15B, UQCRC2, LPP, RBM4B, WWC2, SYT11, UTP14A, H3C1,
ARMCX6, FNTA, IKBKG, MKNK1, SERHL2, DCUN1D4, TUBB, UNC79, RMND5A, MAP2K2, PRKAR1B, CCL20, CD180, PELI1, OSM, AARS1, FUT4, ARPC4, ZNF425, STARD7, SERINC2, ERGIC1, TSLIG3C, ACER2, AXIN2,
TUBB3, SMTN, HTR1B, RAB26, GDPD3, STX12, MRPL13, SLC25A33, CRTAP, EIF1AD, ZSWIM3, UTP23, FGD5, NAF1, SORT1, CALB2, SNX12, TCIRG1, SART1, ROR1, GPNMB, TLCD3B, TAGLN2, HYPK, SMIM26,
PGAM5, TARBP2, TP53INP1, TTC9C, LAS1L, TSNAXIP1, CCNG1, PHF20L1, EDEM2, OARD1, CLK2, PLPPR3, MAPK11, SRGN, ADORA3, SHROOM2, CD63, SNX31, AMBRA1, GNA15, OGA, SBNO2, MYL4, POLR2L, ATF1,
SNRNP40, FIBCD1, ZNF684, RPS6KB2, SLC26A9, SLC52A2, RRP12, FCN3, SLC30A6, ATXN7L1, TRAK1, CENPN, ASCL5, MEST, B4GALNT1, EXTL2, ILDR1, RPS5, TMEM41B, DEXI, CFAP97D1, TMEM248, SF3B4, GNMT, MACROD1,
CEP43, TRAPPC3, ZBED8, ZNF670, CCDC9, NCOA2, GP1BA, PLBD2, ZNF317, FNDC8, MEF2B, CEP20, SLC60A2, BEAN1, PLAGL2, ZC3H11D, CAP1, PPP1R3G, INTS3, CA6, SRRM3, ZSCAN22, YPEL3, SLC39A7, TMEM128,
TRIO, HOXA10, LCN12, ANKRD55, TMEM78, USP18, ATPAF2, ARL6IP4, KLF16, BCL2A1, INAFM2, ZNF554, WDR44, SLC2A6, FBXO16, RTN1, LYRM4, GNB5, ADRM1, AIDA, DNAJC28, F2RL1, MRPS33, SCHIP1, GMPPB,
ABCE1, SMIM33, BOLA1, TMEM63C, TSPYL2, P2RX7, MTRFR, ZNF76, PSMB10, OAZ1, ADAMTS17, CHRNE, GPR68, TGOLN2, PSIP1, SLPI, WDR73, ZFHX3, FAM110D, PPARA, SNX13, SPC25, NEK11, NGLY1, RBBP5,
BNIPL, FKBP1A, GYPC, HROB, FH, CCL26, ZSCAN12, RNF130, HSCB, WFDC10B, NOD2, DNAJC16, FAM149B1, MARCHF10, FADS1, CHSY1, MEMO1, DKK1, H1-6, CHRNA7, L3MBTL2, ERICH6B, NAV3, NDUFA3, IRAK1BP1,
HP1BP3, HMBOX1, ATOH1, ABR, CDC37L1, NIT2, TMEM126A, NEURL3, BCAP31, SHLD2, KCNJ12, ATAD3B, TGM4, TBC1D2, SYNJ2BP, ACSM6, ENPP3, SHC3, RHBG, VCL, TAF1D, ZNF611, RNF114, GLDC, WDR35,
PYROXD2, TRAV26-2, VNN3P, IZUMO1, ICMT, S100A9, KCNMB4, SMCHD1, B3GALNT2, ARRDC5, TOMM5, LMLN, UGT1A5, BRI3, ZNF727, MFGE8, KNSTRN, ASNSD1, MORN4, MCAT, RELA, EEPD1, KCP, PARP10, ID3,
RPTOR, ELOVL6, SYMPK, MAST3, LRP6, TNPO2, LRFN4, MRPS35, PTPRM, APTX, LIPN, ZNF248, C12orf57, TMPRSS12, TNFAIP2, MYCBP2, CYSLTR1, MSX2, PM20D1, SPATA31G1, CEMIP, MED28, SCN2A, SLC39A14, RCAN2,
RIBC1, GNG4, MSL3, NOSIP, ERCC3, SELENOH, ST3GAL4, NIPSNAP1, PLXNC1, HGH1, ELMOD2, CHUK, OLFML2A, ASCC1, MVB12B, MARCO, KIF18B, UPK1A, PHIP, DUT, ANO10, TEC, NOL10, CDC42SE1, FZD5,
VANGL1, TRMT5, KCNS2, DGAT1, ZNF282, KHDRBS1, PTH2R, LRRC40, RPL12, DHX9, GLT1D1, SKIC3, TBCEL, CA5A, TMED3, BAHD1, ARC, FAM186B, USH1G, SURF2, SCML1, TCEAL9, EPSTI1, C2orf42, PDXP,
CEP78, CLYBL, UNC119, RPP38, QTRT2, ECE2, HLTF, VAV3, DAG1, ZBTB11, OR2AK2, CAMKK2, EPRS1, NFAT5, MAP1B, PTMA, PRR12, SUGCT, LRP2BP, TRDC, RANBP1, RNF152, IL22RA1, LSG1, FOXL2,
CXCL8, NDUFS5, TMT1B, ZHX2, SPATA6L, CA13, PROSER3, CDYL, S1PR5, ZNF705A, PLD4, ITM2A, KIZ, VDAC3, PTAR1, PARP12, KLHDC3, MICALL2, FAM168B, PMEL, NUP58, RPL22L1, ACOT13, CACNA1H, PRMT5,
MBLAC2, CRADD, ZNF485, MED18, CES2, CCZ1, VWA5B2, COL16A1, MGAT3, NME4, PPP1R42, CTNND1, WDR54, PITRM1, CFAP97D2, ASAH1, MICAL2, PDIA4, DUSP16, GFI1, IL2, SBSN, PTCD2, VPS33A, TOMM40,
CD274, ZMYND10, C4orf36, MRPL44, RBBP7, CISH, ZNF468, MCU, TRPS1, SLC12A8, MAPK8, STX18, RTF2, MIDEAS, CCBE1, UBXN7, UFSP1, PRLH, ZNF765, CCL25, BCOR, FYN, EPB41L4B, CEACAM7, ATR,
IGLV3-21, CRYBB1, DYM, SPRY2, WNT7B, GRAMD1A, EXOC3, BABAM2, UBXN4, SOWAHC, PEX26, SPCS2, CCDC175, CES1, CFAP92, OAS1, SLC5A5, TNFSF13B, SETD4, PCDH18, TP53BP2, CPT1C, MAD2L1, AP2A1, SDHAF1,
MAP2K7, KHDC1, GNAL, IL5, DYNLT5, COX15, SH2B1, IFNAR1, VPS39, WDR87, TP53I11, FRMD6, PPP1R8, RAD54L2, MAPK7, GNPAT, SLC2A4RG, SMARCA4, ZNF185, SLC35A1, SNX9, RNF8, SUOX, LAMP5, SEC22C,
GPC5, ASH1L, STRN, PEX11A, MLF2, IPO4, RARS1, RAP1GDS1, AVEN, CFAP70, TTC7A, SMG8, ZNF852, HOXD10, FAM50B, TAF4B, GORASP2, CA1, TMSB4Y, NDUFV1, SATL1, DENND4A, CD300LG, TRAJ6, DDX18,
TRAJ1, OASL, DDX5, IFI44L, TMEM170A, ZNF843, ZNF565, INSM2, KIF13B, NDUFS6, ZNF821, LMAN2, MYLK4, NYNRIN, SSR2, OVOL1, TEFM, AARS2, TIMMDC1, SAFB2, MSMP, MRPL53, DSG2, ANKRD37, HDAC8,
VAPA, AHCTF1, PLPP1, MESD, YWHAH, OSBP2, PTPN22, NKX2-2, LRR1, BNC2, MTBP, DNAJC18, RALA, IPMK, OBSCN-AS1, TMEM218, ATP7B, MINDY3, CCNB3, MXI1, BNC1, UBIAD1, SYNE1, CACTIN, PPIL4,
CAMLG, MISP3, ZNF410, STAB1, TCF3, APOL6, ECHDC2, CUEDC1, GID8, MTG1, NDST1, SNX32, NAPEPLD, KHDRBS2, GCLC, HRH4, HIC1, TMEM106C, KDM3B, ATP8B3, WIPF2, MAP3K5, SULF2, EXOSC5, DUSP22,
MYCN, PLIN3, DVL2, COXFA4L3, COQ5, IFT46, SLC9D1, RTKN2, OBSL1, BARX1, ORC5, GPHRB, IL18RAP, HAL, EDN2, TSPAN33, CLNS1A, DUSP6, TTC38, ARFGAP3, SLC30A1, SLC25A19, GRIA2, HAUS3, UQCRB,
TUBB2B, UQCRQ, GOLIM4, NLRP14, IKZF4, NIPSNAP3A, IDH3G, BCKDHB, KCNAB3, DR1, HSP90B1, RASSF4, DZIP1L, TAF6, IRAK4, ITPRIPL2, ST7L, ARMCX1, IMMP2L, RPP25, ZNF517, MT2A, PKD2, MKRN3, MON2,
TAOK1, PCDHGA4, MORC3, FIRRM, SEPTIN11, ZNF141, TMEM120A, PTPDC1, KRIT1, RBM34, ATG101, TECR, EBI3, RPL23A, PRRX2, ZDHHC18, SNTB1, GPR32, FAM162A, ARPC1A, POLE3, ABLIM2, ZBTB38, PHRF1, FGFBP3,
COX4I1, LSM7, TBC1D25, C2CD5, STARD6, TDRD7, MYO9A, MED7, MOB1A, AQP11, ARRB2, ABCF3, XPNPEP3, CTSA, PPCDC, AOC2, CYP4F2, CCZ1B, AKT1, NUFIP1, ABCA3, FAM186A, SNAPC1, URGCP, PKD1L2,
TRAV36DV7, ZDHHC5, IL15RA, CHD2, NOTCH1, TFAM, DNM1L, CCDC142, NPLOC4, TMOD1, KHSRP, UBTF, MEX3B, FZD9, TSPAN5, BLOC1S1, TMEM35B, SKA2, LUC7L2, TPM2, PRXL2C, UBE2Z, SCAMP4, TDRD6, CSTF2,
TSEN15, ETHE1, CAMK1D, GINS2, GPATCH8, THOP1, DENND4C, HNRNPA3, PAWR, PKIA, SKA3, PARP9, TET1, CIBAR1, LPAR1, GSTM4, HDAC10, SEMA3C, WDFY3, ZFYVE27, AASDHPPT, PANX2, PDXK, SLC15A4, RNMT,
ADGRL3, SRI, GFER, RC3H2, PRAF2, ETFBKMT, VIP, ATPSCKMT, VPS37A, ANG, ZNF844, DCAKD, RANBP9, RAD54B, SEC11A, TNFRSF19, NR2F2, CCNE2, ROGDI, UBQLN1, RHOT2, ELF1, DTWD1, DYNC2I1, TET2,
PPCS, IPO11, PET100, IKBIP, PPM1A, THRB, FAM187A, GJC3, FAM78B, TBC1D2B, XAF1, RAD23B, NAA60, ATP5PO, SAMTOR, SMKR1, KIN, LOXL4, LAMP1, SNX10, LUC7L, HESX1, NEK5, OR5K1, EXOSC4,
MISO1, NANP, WDR5B, DCAF17, MRPL48, SIT1, BYSL, SAP30, CFAP141, NDUFA11, IGLV2-14, CDH22, TRAPPC1, ZNF583, CD74, BBS10, WDR47, AMOTL2, MYO1F, NT5C1A, SSBP1, FBXW9, MAN1B1, RERE, NUAK2,
TMUB2, IQSEC2, TRPC4AP, FAM174A, ZNF665, MBD5, IPO13, PRR19, C10orf67, SWT1, CHMP6, ALKBH1, LNPEP, GMFB, PI4KA, LMNTD1, MPO, PPP4R2, LPGAT1, ZNF502, SERBP1, DNAJB1, SAMSN1, RPA2, PDE4A,
TADA2B, H2BC14, LIMCH1, WT1, BGLAP, YEATS2, POLR3B, MED1, MTHFS, ANKRD40, SMDT1, RASSF7, NAGLU, DTNB, PIM3, ERH, RAB11A, HARS1, CD164, NOC4L, HTR1A, HUWE1, COX20, TIMM8B, RNF144A,
GPR176, PDE7B, H2BC11, MAP3K11, TSPAN9, CCDC83, FGF8, LMO7, RAB9A, PCSK4, TTC36, C1QTNF2, CYP4V2, FOXJ1, IKBKE, SMOX, NEXN, DPH7, TRIB3, ACTR2, INTS7, LACTB2, MMS19, NTF4, NUMA1,
CAMK2D, RSRC2, CEP68, ZNF311, ROPN1L, CASP5, TMA7, CTDSP1, P2RX4, MTAP, FGD4, FITM2, MED24, ESYT1, PPRC1, EMC6, POLR3K, IGLJ3, CIRBP, TRIM62, PTGER1, CIT, PLAAT2, UPK2, MRPL45,
ISG20L2, ZNF174, LAMB3, KHDRBS3, REM1, RBP1, SNRPC, MTMR7, ORC6, TNFSF11, GGPS1, SP8, GTF3C4, VIL1, SUCLG1, ARIH2OS, P4HA3, NKX6-1, UTP3, RPA1, WDR45B, MGST2, CPSF6, ULK2, PHKA1,
EEF2KMT, MAP1LC3A, COPB1, ERRFI1, CAV2, GNA11, CWC15, GARNL3, HYI, GPR87, PIERCE1, VPS26A, OR51S1, RHAG, TLR9, NOTUM, SLC35D2, ZNF682, ARL4A, AIP, MGAT5B, SEMA3F, NTS, NMU, KTN1,
DAPK2, METTL6, GPKOW, OXNAD1, NARS2, ITPA, NEIL3, TIMM17B, ADRB2, SLC7A9, ZNF93, C7orf25, IRAK1, CLDN5, DNAJC10, CENPV, CHST10, ANGPT1, CADM1, HMGN5, TRIM7, UBL5, CD276, PGAP4, ARHGEF4,
PDZD7, PRTN3, MAGI1, ARHGAP24, TMEM91, HK3, CRYL1, POU2F1, SRSF10, RAB5C, ITGB7, TSC22D3, ZNF726, HOXD1, PI4K2A, SYNJ1, RSPH3, PANK3, NUDT7, PLXDC2, SLC6A8, C3orf62, ATP6V1D, BMPR1A, MCM9,
ERICH2, OAF, RSBN1, IFT20, MTCL2, SLC6A16, RASSF2, PLXNA2, CTSG, SPATA24, SOS1, ZNF414, SERINC5, RER1, ZNF513, FASTKD3, ERAP2, TWF1, KANK3, WASHC5, CXCL16, MZF1, ZCCHC24, C1orf35, ANXA1,
TMOD3, RNF5, PLA2G4A, NIBAN1, C3AR1, PHLDB2, CCT3, CKAP2L, FES, LRRC37A3, TPRG1L, URI1, DARS2, EGFL7, FXYD5, BMAL2, TRAJ18, IGFBP4, TNFSF10, NDUFAF3, ASAP2, TBX21, ABCC12, ZBTB20, ESYT2,
STX1B, TUBA4A, ADCYAP1, TSC22D4, ZNF461, MAGEF1, WASHC2A, EIF3L, MED15, ITGA7, KDM2A, DRAP1, ZNF586, DEFB133, FMC1, STX8, SMN1, POLE, NET1, BSX, DNTTIP1, LYRM1, FAM13A, NDUFB9, IL17RE,
RPS23, DNAJC5B, ZBTB16, UNC5A, MYBL1, TRIM41, KCTD21, CCDC127, EXOG, CCDC78, TRMT13, CACNB3, IFIT3, LMAN1, ZRANB2, FANCE, MORC4, MMRN2, PTOV1, COL4A6, GPR15LG, RAPGEF5, UBE2G2, DUSP21, CD52,
ZPBP, DCANP1, SARS1, CPXM1, TRAF6, ADGRB2, OS9, FAM161A, MAP1S, SCMH1, SPART, MARVELD1, IKZF2, METTL4, ANO4, TESC, SGTB, SC5D, BRD9, RB1CC1, RIN2, TIMM23, OSCP1, DPY19L3, SELENOS,
CDKL3, SFXN2, SPPL3, PLAA, LNX2, SLC30A7, GOLGA5, ALDH1A1, POM121, RDH11, CPLX1, CDA, TAS1R3, CHAC2, KMT2B, NCAPG, PRAM1, MPZL2, ITPR1, EPHX4, VEZF1, SPDL1, HAX1, RASA2, THAP8,
ATP5PB, SLC25A12, CFAP263, TCP11L2, CDC16, TRHDE, RAB10, GAD1, STX16-NPEPL1, C18orf32, POMT2, NFE2, UST, KNOP1, AASS, IGFL4, EMC1, LMO4, GLOD4, MTNR1A, PCGF1, ARL5B, ALX1, MYO1A, ITPK1,
EIF4H, SNX33, SHLD3, KLRC4, NFKBIB, GRAMD1B, WDR25, MINDY1, SECISBP2L, GFRA2, MKNK2, MYBL2, KCNAB2, GRAMD2B, SPACA6, GRIFIN, RRM2, FOSL1, COMMD6, PLCB3, RAB6B, SLC43A3, LEFTY2, ANKS6, RPL26L1,
C1RL, CLCF1, CCDC82, UNC13B, KLHL28, EEF1E1, NMNAT2, POLE4, MED12L, HS1BP3, NRARP, ZCRB1, HLCS, LRRC3, PCCB, PSKH1, MCM8, ZNF77, PARP3, RND1, UFM1, DHRS9, RBM18, MYH10, PPP2R3C,
ZNF638, HAMP, NEK2, CLEC4C, ZNF184, ZBED5, ATP6V1F, SYNCRIP, DPY30, SEC61G, SLC2A3, FCHSD1, FTMT, TTC31, GNAI1, OTUB2, KCNH7, SETX, DENND10, POPDC2, G6PD, GARRE1, LRRC57, MERTK, SIRPB2,
FDFT1, HOXC4, ZP1, PABPC1L, PIGQ, KCNK6, SAP30L, ORC2, NDRG3, SPATA32, TPGS2, IFI27L2, RHOH, EXPH5, IFT122, DOC2A, KPNA4, ZNF33A, OC90, HRAS, SLX4, GEMIN5, CGRRF1, NR4A2, P2RY13,
PLXNB2, MYCBP, PIK3CB, RPAIN, CLTB, DNAJB14, ACKR1, DGCR2, SLC25A26, ALKBH3, ALG8, SYCN, CACNA2D1, MTIF2, PALB2, GSDMC, CCDC102A, TSFM, TIGAR, ELANE, BMP8B, ZNF316, UHRF1, CLASP2, RHOV,
ADH5, PLEKHG3, FAM168A, ARVCF, NCKAP5L, NTSR1, SYNPO2, SPIDR, FCER1G, PPP1R13L, TRIT1, PTPRK, TZMP1, RNASE6, NUDT17, NBN, YTHDF1, EIF4ENIF1, CHCHD2, CMTR1, HDC, ZNF853, FBXW7, MPG, MFAP1,
COPZ1, OXLD1, DTL, IL7, C6orf52, ARPC4-TTLL3, FAT1, NLRP12, FNTB, MBOAT2, ANKMY1, LZTS2, CCNDBP1, WDR37, HAT1, SLAMF7, TSHZ3, RNF14, FBXL14, CARMIL3, TRAPPC6A, IL1RN, GP6, TM7SF3, FBXO42,
DCP2, WWP2, TMEM50B, DLG1, TRAPPC9, DAND5, TMOD2, RBM47, TMEM171, MARS1, GFOD1, CAPNS1, PIGY, PRKDC, MROH5, TTPA, PKD1, CXCR2, DPEP2, YDJC, ACADSB, ZNF770, NPRL3, KIF1C, SLC39A1,
LRRK2, BIVM-ERCC5, RAD51AP1, ATP6V1A, NAGK, PNPLA2, NUDT8, HSD11B2, SYNGAP1, ESRRA, FBXO41, BORA, NUDT2, FGFR2, ERMAP, GTF2F2, CFAP144, LENG1, SCAF4, CNOT7, NEDD1, ZNF341, KLF10, SEC24A, SEMA4A,
EFCAB13, CEP85, PPP1R12B, TRMT1L, CMTR2, KLF3, ATP23, PDCD10, PLEKHA3, NOL7, SUN1, SMPD2, CLN6, UGDH, RBM28, STX4, H2BC18, GIMAP1, TCF4, S100A10, CLEC2A, TTC5, ZNF692, KIAA0319L, TLR1,
DNASE1L3, ZNF214, MTRF1, KLK6, RAD54L, BAG5, SLC10A3, ZNF439, LGI4, SLC25A35, ZNF667, NUP88, KLK10, CDKN2D, JUN, ATG5, CXCL12, HSD17B8, CPZ, PPA2, FAHD2A, PEX1, CARNS1, HYAL3, CLDND1,
CDK5RAP3, TBC1D24, C1orf21, AP2B1, INSIG1, ZNF304, TOP3A, WNK1, S100A1, KLHL20, FBXO21, AEBP1, YIPF6, SPTLC1, LARP1, PACRG, PSD3, DDIAS, CRELD1, ARSA, WBP1L, ELN, APPL1, ZNF222, CBFA2T2,
KCNH8, DERL3, BLCAP, SMC5, ADAMTS14, SLC38A3, CCL1, MRPL1, EVI2A, PPIE, EVA1C, ACTRT3, PSMA5, ITPR3, TNFRSF13C, RBM10, ADK, BTF3L4, ZNF169, NBDY, APC, MAP2K1, FAXC, NAPRT, IL40,
DMTN, IPO8, GALK1, BRIX1, CPSF4L, POC1B, SUDS3, ATIC, BTBD17, ZSWIM5, MIP, NUDT4, HDGF, MYL11, TTC14, DHRS13, PSMD6, EREG, CAMP, PCBD2, TYW3, NKX6-3, OR4E2, TMEM14EP, TOMM7,
H2AC11, GPR62, POMZP3, DIS3L, BMPR2, SNAI1, TRPV3, HBD, FBXL13, SRRM1, MPP2, YIPF2, EAPP, PABIR2, SEMA3G, COPS4, DOHH, VPS41, PPP1R16B, PPTC7, DHPS, FSBP, GNG7, ARHGAP28, POMGNT2,
PRKCD, CTU1, CCNA1, ZDHHC3, CCT8, CRLS1, NR1D1, CHMP7, ZNF2, RNF187, TCFL5, STBD1, C12orf76, GBF1, HMGCR, CBX5, NRBP1, MRPS2, TLR2, KCNH4, SLC16A9, TRIM24, EFCAB14, XRRA1, NSD3,
RP9, CHIT1, LRFN2, LIMD2, FBXO24, DCAF1, WDCP, KLF7, NOXO1, SIDT1, FNBP1, BRSK2, ANGPTL6, FUZ, COMMD5, CCDC97, RALGDS, IFT52, RTRAF, RGSL1, TNFRSF17, C10orf143, ARL16, ZC3HAV1L, EIF4E,
WFIKKN1, EME1, C1QTNF12, NRXN2, NUP98, LINS1, ALDH1L1, VWA3B, IRAG2, TMCO4, TEX9, PLEKHG6, ZDHHC20, CCM2, NTNG2, SPINDOC, ST7, SNX6, NFKBIZ, DAO, EVL, SLC36A1, ODF2L, ACLY, ZNF75D,
BNIP5, DECR1, C19orf12, FBXL18, RIBC2, MAP3K2, ATP13A1, THRA, DESI1, EIF2S1, CASD1, COMMD1, COL4A5, SFXN3, OVCA2, MAPK3, PTK2, PLAT, NUP155, C9, PRKN, GCG, LSM11, SIGLEC10, ATG4A,
IVD, EIF2B1, SP140L, RAB30, MCM7, PPP1R3F, DPYSL3, RPH3AL, ZNF225, INTS13, CHD7, CRY1, FAM20B, SPCS1, SURF6, LAMTOR4, ZMYND8, WDR62, TRIP10, ABTB2, RAB3A, MPI, DICER1, MZB1, PPP3CB,
TIPE1, TRIM63, MGST1, PLXNB1, CYP46A1, USP33, SYCE3, GPRIN1, CPNE7, FHIP2A, JMY, CLLU1-AS1, HCLS1, CNTLN, ERBIN, MMAB, INSM1, RNF223, OR51Q1, TK2, TMEM120B, SH2D6, FERRY3, CTSV, RPEL1,
CDCP1, ETFA, CDCA3, CAPZA2, FBXO30, XPO1, RNF41, ADCK1, RBM17, PDE11A, RPS17, DAGLA, CCDC15, IQUB, PCLAF, HIGD2B, SERPINE1, ALG10, CHMP2A, ATF4, ZNF677, CIAO2B, MIMS1, PRND, IQCC,
CALHM2, USP49, LSM1, ALG13, AZIN1, GIPR, SFTPC, LMTK2, STAT6, RAB4B, SP9, HLA-C, HYLS1, PNPLA1, PCDHAC2, SLC25A51, CHRNB1, RORC, RAB11B, MRI1, SPSB3, WDR31, ANKRD44, IRF2, CCNJL,
DCP1A, RPL27A, RHOU, NME5, GBE1, PRPF18, ST18, TAGAP, BBX, RCCD1, MIR9-1HG, FKBP10, ZZZ3, TNFRSF21, SGPL1, ZNF625-ZNF20, ACOT11, RPL39L, PGAP1, C16orf46, SFN, ICAM5, ARHGAP17, RPS19, ZNF610,
MECR, ZNF334, GAMT, FMO5, E2F7, SLC16A13, AGL, ANKEF1, DDIT4L, TEAD2, SCYL3, CFAP61, TSPAN13, ECHDC3, EXOC3L1, RSPH14, PIP5KL1, WDR83OS, PYGO2, LAMA2, IGLV6-57, DDX3Y, GRXCR2, NBR1, ZNF536,
JMJD6, PARP2, TTC6, TMEM154, PI16, ZNF653, TRIM3, DHODH, NEUROD4, PGPEP1, CEP83, PRMT3, USP54, THAP2, CLEC7A, OOEP, UBA7, CITED2, CORO6, CDH15, DDX6, CWF19L2, PQBP1, CPEB3, DFFB,
PDCD4, EEFSEC, SS18L2, HEXA, PLCG1, ERBB4, KTI12, ZNF675, LEFTY1, ZNF333, RPL31, UBE2B, TCEANC, EAF2, KIRREL1, SLC9A2, PEMT, HMGN3, UTS2B, RBM8A, IZUMO1R, UCN2, CRTC3, GDF5, CDK5RAP1,
EIF4E3, ABCD3, FGF1, PGBD3, VNN2, ISCA1, COPS6, PSAP, NDUFB6, B9D2, MDFI, RFWD3, DTNA, CDK5RAP2, ICAM3, TOLLIP, HNRNPH3, KLHL23, SPCS3, FBRSL1, FADD, GRTP1, PRSS57, INO80B, RPL28,
METTL17, CACNG2, SEPTIN6, EIF5A2, NDUFA12, TTC29, FAM174B, ZNF518B, PKP2, ATXN1L, GLRA1, DEPDC1B, RSRC1, MAD1L1, JCHAIN, AMFR, AP1B1, DNAJC4, TCEANC2, OXCT1, ZFP28, AP3B2, MPZ, GPATCH2, SPATA17,
CHAF1B, CFAP65, WIPF3, C1orf162, TCEA2, EEF1G, PACSIN3, HSP90AA1, POLR2I, AP3B1, DELE1, LGALSL, BTBD3, CCNF, ZFP69, MRPL57, LPXN, SLC39A9, SACK1A, H6PD, HEPACAM2, SOWAHB, WHRN, RSRP1, PABPC3,
LIG1, ZNF681, SHLD1, LIF, RTTN, PGAM2, IL7R, SCYL1, ZNF581, MED16, IQCK, MAPK14, BTG4, CHST3, TTC13, THAP10, HSBP1, STEAP2, ZNF669, ACY3, DCAF16, PUS7, ITPR2, ZNF775, PC,
EPM2AIP1, TMA16, RETREG1, TRIM6, NUDT5, POLR2F, ZMYND12, PLEKHA1, WARS2, SCAMP1, TMEM239, SELENON, ACOX3, TMEM40, SLC68A1, MTO1, PSMB8, POU2F2, MOSPD2, ZNF195, CENPU, SPATA20, PITHD1, EXT2, CEP120,
ZNF732, ID2, FSTL5, AKAP13, NSUN5, MX2, CD47, ZRANB3, SPEG, GMPR2, SREBF2, SENP8, TTLL9, TUBE1, LRRC14, FLT3, TGFBI, ALDH1B1, OR51D1, VIPR1, G6PC3, PEX19, WDR82, RAB3GAP1, EHHADH,
LY9, MYO1C, SEPTIN10, RCC2, RNF185, TMEM260, SLC5A2, CAMSAP1, ARL4C, DUS2, GSKIP, GPIHBP1, ZDHHC2, BIN3, ZNF230, SPIN1, D2HGDH, BCO2, ZNF396, GNB4, CASC3, ILKAP, ZNF846, ARF6, CLEC12A,
MYL12A, MCEE, UBE2K, ENTREP3, PAX5, DMC1, GLMN, RNF19B, ZNF480, AP5M1, IL16, MSH6, PARD6G, KIF3B, TNS3, AKTIP, PPARGC1A, DDB1, BCL9L, RAB25, POLR1B, DENND1C, PCNX1, PDZRN3, ASAP3,
TRIM31, PHF19, FAM135A, AP1G2, SYDE2, MMP10, HUNK, ATP5MF-PTCD1, HSPA12A, NELFB, DENND2C, TM2D2, TMEM33, TYW1, DNER, AGFG1, B4GALT2, ALOXE3, TMEM221, SPON2, SETMAR, ARL5A, SOST, GET4, RENBP,
NR1I3, GPAM, HOXD8, NUAK1, SLC25A28, CATSPERG, BMP2, MTOR, DHRS4, FOXP4, CDC23, MRPL27, EIF1B, CLEC10A, PHF7, KPTN, DDX25, MTLN, NEURL2, CKB, SH2D3A, DIAPH3, UTP6, TRABD2A, STK3,
LGALS1, MTX2, RAB34, FAM43B, PSMB7, FIGNL1, SLC37A2, PCED1B, MAPK10, ZNF337, NBAS, LHX3, RPGRIP1L, LBX2, CHKA, LRRC3C, CCL3, CCND3, YBEY, QPRT, FLII, MRPL55, INPP5E, ESCO2, GDPGP1,
TAP1, ACOX1, RNASEK-C17orf49, REEP6, MLYCD, MIER3, COMMD2, CASS4, PSTK, RGS9BP, PPM1D, USP51, SIRT4, C1orf105, ENTPD8, ODAD4, VTI1A, IQCB1, FBXO46, CUL3, PLEKHA5, CHD6, TRAJ16, NES, CSRNP2,
ZNF442, ATP2C2, C2CD4A, HDGFL3, GATA4, GBA2, UBE2E2, TMEM190, CLDN25, ZFP36L1, MYBPC2, FPGS, ZFYVE26, APPL2, MAN2A1, SKIC8, RAB37, TOMM70, ECI1, PES1, CCDC90B, FBXO32, HPCAL4, ROCK2, MMP7,
GFPT1, HPS6, NUP62, SBNO1, NTMT1, MAST2, CASP4, CDK19, ENTR1, FGF22, PLEKHG4, TAMALIN, RIPK3, ZNF761, ZC3H4, MDN1, NT5DC4, TRIM71, RNF111, FHIP1A, PRPF31, SERTAD1, NACC1, CALM3, S1PR2,
TMPRSS13, MYADML2, DSTN, INTS6L, CBX7, SPG21, WEE1, NFYC, EIF3M, SPP1, APBB2, IRF2BPL, TRNAU1AP, TRGV10, NBEAL2, MACO1, RILP, ZNF793, VSIR, H2AC25, RALY, DDX31, ELFN2, PLEKHG7, PXMP4,
MSTO1, IGLV3-25, ACRBP, ATP6V0D1, SKA1, ERFL, AARSD1, SIPA1L3, USP28, TRIAP1, ZNF561, CFL2, CSPP1, NRIP3, ARRB1, FZR1, PCNP, BRSK1, IRX5, SRPX2, SLIT2, ZC3H7A, MS4A14, RFC3, SLCO1B3,
COL10A1, BLACE, C5orf34, FAM133B, OR2Y1, TMEM205, IL17RC, CISD2, ST3GAL1, HGSNAT, BIN1, GPRC5B, NUCB1, MSR1, PPM1E, FTSJ1, SLC47A2, OSMR, CGB2, CBR3, USP36, BICRAL, KRT77, OR2T10, ARK2C,
ALG5, CFP, SEMA6A, TAF4, PACC1, RCBTB1, UBE4A, TRIM38, TMCC3, SH3TC1, SYNE2, RIPOR3, C11orf68, SERGEF, ABHD16A, SMYD4, PDCL, C5AR1, ABHD10, AMOTL1, ANKH, TP63, RXFP4, RRBP1, P2RX1,
FBXW4, LYVE1, TMEM61, OR9A4, IGKV4-1, UVRAG, LIPH, SPATA2L, TMEM51, DCLK2, YPEL4, ZFAND3, TCAIM, ZNF426, MAP4K5, MARCHF1, ITGB8, ZNF260, TXNRD2, TMBIM6, RNF167, ZNF575, METAP1D, MLIP, CNNM2,
MKS1, UQCRFS1, MAPK9, DNAJC30, WDR77, METTL15, DERA, ZNF321P, GALNT2, PIGU, ANKZF1, PRPF4, MFSD2A, RAB33A, GEMIN4, FCAMR, DLC1, KCNA7, COG4, GALNT14, CCDC92, OSBPL9, MYO18B, CIMIP1, MAU2,
GJE1, ADAMTS1, LIN52, LIG3, LIN9, ZNF782, TRAJ56, APLP2, CA11, REEP5, MFSD1, H1-2, ERN2, VCPIP1, CDC25B, USP15, KIFC2, ARL6, STOX2, CHCT1, MRPS11, VGLL3, CRACDL, CYP26B1, SMARCD3,
SYP, ANXA3, DBR1, HSD17B1, PSME1, ODAD3, CCDC39, PRKCA, PIP5K1C, CUL9, RAB7B, TTK, ITGA1, FAM53A, NFYB, CNN3, EXOC8, CCDC159, MCM4, DYNC1I1, GALR2, NPW, ZNF284, COX19, HDAC2,
PDZD11, GLCE, LFNG, BRPF3, PRKAG1, CTPS2, SLC1A4, RAD51B, FICD, MAPKAPK5, TRAV8-7, TMEM53, MTREX, ADI1, STX7, MYC, EMP2, RASAL1, ADISSP, ZNF574, DPH5, RGL2, NDC1, SIK3, DUS3L,
EN2, PLEKHA7, MEPCE, ANXA7, LRRC1, ZNF714, CASTOR1, TMEM121, AKAP8L, BTG1, SLC22A11, ACVR1B, ISM1, RETN, CNST, GZMA, MAPK8IP3, ZXDC, C5orf22, LRIG3, CBR1, TMED9, PXDC1, SCAF8, TFCP2,
NDC80, APOLD1, TRAV34, TMEM50A, TSGA10, PANK4, ZNF331, GPT2, ITGB5, CD33, COMT, CYTH1, FSD1L, USP20, MMD, LARP4B, IGSF11, ZC3HC1, OSCAR, MAFK, ANKRD13D, CKAP2, XXYLT1, C2orf92, SUPV3L1,
CLDN12, UFSP2, FAM220A, RBPMS2, C3orf49, RPL27, SPAG9, CHPT1, ITGB4, SAV1, CLEC2B, APBB3, CABCOCO1, THAP4, USF1, TRAPPC2, TRIM2, NFATC1, GNPDA2, SLC35B4, RTN4RL1, TOR4A, NDUFAF5, LMTK3, TRGJP1,
PREPL, NIBAN3, AGA, RAP2C, MTPN, DCPH1, CFAP119, PORCN, NOP2, OGFR, MTTP, EIF4EBP2, AXDND1, GPX3, CLU, KCNF1, PIKFYVE, MTMR11, GNG11, RAE1, SLC25A14, TRIM25, CREB3, KLF6, RALGAPB,
NDEL1, FBLL1, FAT2, NSL1, HSD17B11, DUSP23, POLQ, TLCD5, AFMID, TRAV41, AMHR2, GUF1, LASP1NB, PSD4, NUBP2, TXNRD3, ZFP91, SASS6, FGF19, PPP1R18, HAPLN3, TMEM250, CABLES2, TXNRD1, ARRDC2,
DBT, NECAP2, CPT1A, CYB561, PRMT6, PPIL2, RNF115, GNB1L, TMEM68, FMNL2, PHF21A, IFNB1, MLLT1, RIT1, AQP3, TTLL4, PHKG2, NOS3, ZBED1, UBAP1, ZFAT, TSR3, PFDN5, SLC4A11, ACCS,
PRCC, GAR1, MPLKIP, HINT3, ACAP1, RRP9, CHAT, GSTP1, POLR1E, FBXW8, REXO1, PDPR, TARBP1, ADGRE1, LCP1, RNF44, HLA-DMB, PAAF1, CBY1, HSPBAP1, DPYD, TMED6, TSEN2, GTF2H2C, KLF14,
IFI27L1, MTERF1, EIF4EBP1, TIGD2, ARB2A, TESK2, BRCC3, HEPHL1, CIAPIN1, RPL8, NCAPD2, TMEM106B, MRPL3, DLL1, PISD, TUBB2A, ZNF578, ADSS2, C2orf68, RRAS2, RIPOR1, PLA2G4C, LZTFL1, EEF1AKMT1, LRP8
